condensed chromosome, centromeric region (GO:0000779)
Mus musculus, miEAA, GO Annotations indirect mature

microRNAs (48):
- mmu-miR-466l-5p
- mmu-miR-3572-3p
- mmu-miR-344e-3p
- mmu-miR-672-5p
- mmu-miR-3475-3p
- mmu-miR-5114
- mmu-miR-467g
- mmu-miR-122-5p
- mmu-miR-466k
- mmu-miR-743b-5p
- mmu-miR-24-3p
- mmu-miR-344d-3p
- mmu-miR-362-5p
- mmu-miR-3106-5p
- mmu-miR-155-5p
- mmu-miR-3961
- mmu-miR-181a-5p
- mmu-miR-466l-3p
- mmu-miR-136-5p
- mmu-miR-466c-3p
- mmu-miR-546
- mmu-miR-139-5p
- mmu-miR-19b-3p
- mmu-miR-466f-3p
- mmu-miR-541-5p
- mmu-miR-466p-3p
- mmu-miR-466b-3p
- mmu-miR-495-3p
- mmu-miR-410-3p
- mmu-miR-466d-3p
- mmu-miR-466m-3p
- mmu-miR-5133
- mmu-miR-297b-3p
- mmu-miR-362-3p
- mmu-miR-204-5p
- mmu-miR-466i-3p
- mmu-miR-5101
- mmu-miR-1192
- mmu-miR-329-3p
- mmu-miR-1b-5p
- mmu-miR-466e-3p
- mmu-miR-466d-5p
- mmu-miR-5135
- mmu-miR-466a-3p
- mmu-miR-301b-3p
- mmu-miR-3089-5p
- mmu-miR-466i-5p
- mmu-miR-466o-3p
